Disease: Skin Papule
Species: Homo sapiens
Database: DisGeNET, all sources
UMLS: C1519353
Class: Finding

Score 0.1 to 0.3 (74):
AKT1, FAS, AQP5, BRAF, C4A, CCR1, COL1A1, COL5A1, COL5A2, COL7A1, CSTA, CTLA4, CYLD, ECM1, EGFR, ERCC4, GGCX, GJB2, GNAQ, GNAS, HLA-B, HLA-DPA1, HLA-DPB1, IL7, IL10,
IL12A, LRP1, MEFV, MVK, NAGA, NF2, PEPD, PIK3CA, PLEC, PLG, PRTN3, PTEN, SDHB, SDHC, SDHD, STAT3, STAT4, ELOVL4, TLR4, TSC1, TSC2, KLRC4, TGM5, LPIN2, SEC23B,
CIB1, TRAF3IP2, GLMN, TMC6, LEMD3, IL17RA, PTPN22, MBTPS2, ERAP1, NLRC4, SLC17A9, NOD2, CLEC7A, CARD14, IL17RC, IL17F, NLRP3, ANTXR2, TMC8, IL23R, FLCN, UBAC2, KLLN, IL12A-AS1
